microRNA set: SRC
Species: Homo sapiens
Database: miEAA, miRTarBase mature

microRNAs (8):
- hsa-miR-31-5p
- hsa-miR-34a-5p
- hsa-miR-135a-5p
- hsa-miR-33b-5p
- hsa-miR-23b-3p
- hsa-miR-205-5p
- hsa-miR-33a-5p
- hsa-miR-203a-3p
